Organism: Homo sapiens
Source: Harmonizome dataset DisGeNET Gene-Disease Associations
Set type: disease
Association: gene-disease associations curated from genetic association studies
Measurement: genetic association by data aggregation from genome-wide association and other genetic association studies

Genes (231):
ABCB6, ABL1, ACTB, AICDA, ALK, ARHGEF2, ARHGEF7, ARMH1, ASCC1, ATM, BCL10, BCL2, BCL3, BCL6, BIRC2, BIRC3, BRAF, BTLA, CALD1, CARD11, CARD9, CASP10, CASP3, CASP8, CCL21,
CCND1, CCR2, CCR4, CCR5, CCR6, CCR8, CD14, CD19, CD40, CD40LG, CD79A, CD79B, CDH1, CDKN1B, CDKN1C, CDKN2A, CEL, CFL1, CHIT1, CHST2, CIB1, CIB2, CNN3, CRBN, CSF2,
CTLA4, CX3CR1, CXCL12, CXCL13, CXCL9, CXCR2, CXCR3, CXCR4, CXCR5, CYBB, CYP4V2, DAP, DAPK1, DCC, DCTN6, DDX6, EBNA1BP2, EGF, EGFR, ERBB4, FAS, FCER2, FCRL4, FOXO1, FOXP1,
FOXP3, FSD1, FSD1L, GAST, GCSAM, GKN2, GORASP1, GPR34, GSTM1, GSTP1, GSTT1, HLA-DQA1, HLA-DQB1, HLA-G, HOXC5, HPGDS, HSPA14, HSPD1, ICAM1, IFI27, IFNGR2, IGH, IGK, IGL, IKBKG,
IL12A, IL13, IL1RN, IL2, IL21, IL22, IL2RA, IL4, IL7R, IL9, IRF4, ISG20, ITGAX, JAK2, KDM4C, KNTC1, KRAS, KRT20, LAIR1, LANCL1, LEF1, LMO2, LOC102723407, LOC102724971, LOC105379528,
MADCAM1, MALT1, MAP3K20, MAPK1, MCL1, MDM2, MEF2B, MGMT, MIB1, MICB, MINDY3, MKI67, MME, MNDA, MS4A1, MT-CO1, MT-CO2, MTDH, MTHFR, MUM1, MYC, MYD88, N4BP1, NAIP, NBN,
NCR2, NFKB1, NGDN, NLRP2, NOD1, NOD2, NOS1, NOS2, NR0B2, NRG4, PARP9, PAX5, PDLIM7, PIK3CA, PIK3CB, PIK3CD, PIK3CG, PIM1, PIM2, POTEF, PSMD7, PSMD9, PTGS1, PTGS2, PTPN6,
PTPRD, PTPRJ, RABEPK, RAD50, RASSF1, REEP5, RELA, RPSA, S100A8, SELL, SLC27A5, SLC35B2, SLC7A4, SMUG1, SOX11, SPN, SSB, STK4, STMN1, SYT1, TAC1, TCL1A, TCL1B, TENM2, TGFB1,
TICAM2, TLR4, TMED7, TMED7-TICAM2, TNF, TNFAIP3, TNFRSF10D, TNFRSF11A, TNFRSF13B, TNFRSF13C, TNFRSF1A, TNFRSF1B, TNFRSF8, TNFSF10, TNFSF13B, TP53, TP63, TRAF2, TRAF3, TYMS, UBE2E3, UBE2K, VCAM1, VCP, VIM,
WNK1, XCR1, ZAP70, ZC3H12A, ZEB2, ZNRD2

Gene list: Mucosa-Associated Lymphoid Tissue Lymphoma
Link: https://www.disgenet.org/browser/0/1/0/C0242647
